Organism: Homo sapiens
Source: Enrichr library PFOCR Pathways 2023
Set type: genes read from a pathway figure of a published paper
Resource: https://pfocr.wikipathways.org/

Genes (10):
CALR, MYH1, ALDOC, ILF3, HSD17B10, TAGLN, ACTG1, HADHA, PHB1, STOML2

Set: PMC3709966 F4
Study: PMC3709966
